# fever generation

Organism: Sus scrofa
Source: Gene Ontology annotations
Aspect: biological process
Evidence codes: IEA electronic annotation

The heat generation process that results in a rise in body temperature above the normal, often as a response to infection.

Genes annotated directly: involved in, IEA (4):
- LOC110258579 (interleukin-1 beta-like)
- LOC110255300
- IL1B (interleukin 1 beta)
- LOC110258578

Identifier: GO:0001660
Parent terms: is a acute-phase response; is a heat generation
